Organism: Homo sapiens
Source: Harmonizome dataset GO Biological Process Annotations 2015
Set type: biological process

Genes (16):
- HELT (helt bHLH transcription factor)
- PEX13 (peroxisomal biogenesis factor 13)
- APP (amyloid beta precursor protein)
- UBR3 (ubiquitin protein ligase E3 component n-recognin 3)
- GRIN2B (glutamate ionotropic receptor NMDA type subunit 2B)
- DACH1 (dachshund family transcription factor 1)
- HAND2 (heart and neural crest derivatives expressed 2)
- PHF21A (PHD finger protein 21A)
- GLS (glutaminase)
- APLP2 (amyloid beta precursor like protein 2)
- CNTFR (ciliary neurotrophic factor receptor)
- UBE2Q1 (ubiquitin conjugating enzyme E2 Q1)
- GRIN1 (glutamate ionotropic receptor NMDA type subunit 1)
- POU4F1 (POU class 4 homeobox 1)
- DERL2 (derlin 2)
- OXTR (oxytocin receptor)

Gene list: suckling behavior
Specific behavior of a newborn or infant mammal that results in the derivation of nourishment from the breast. (Gene Ontology, GO_0001967)
Link: http://amigo.geneontology.org/amigo/term/GO:0001967
